Set: Modafinil
Species: Homo sapiens
Database: Harmonizome dataset HMDB Metabolites of Enzymes
Link: http://www.hmdb.ca/metabolites/HMDB14883
Set type: metabolite
Association: protein-metabolite associations by manual literature curation
Measurement: association by literature curation

Genes (8):
SLC6A3, CYP1A2, CYP3A5, CYP2C19, CYP2B6, ADRA1B, CYP2C9, CYP3A4
